Organism: Homo sapiens
Source: CellMarker 2.0
Tissue: Breast
Condition: Triple-negative breast cancer

Marker genes (1):
- CD3D (CD3 delta subunit of T-cell receptor complex): experiment (PMID 32790115)

Cell type: T cell, Breast, Triple-negative breast cancer
Cell Ontology: CL:0000084
Papers: Stromal cell diversity associated with immune evasion in human triple-negative breast cancer. The EMBO journal 2020 (PMID 32790115)
